CD44
Homo sapiens, Harmonizome dataset Pathway Commons Protein-Protein Interactions

CD44 molecule (Indian blood group). The protein encoded by this gene is a cell-surface glycoprotein involved in cell-cell interactions, cell adhesion and migration. It is a receptor for hyaluronic acid (HA) and can also interact with other ligands, such as osteopontin, collagens, and matrix metalloproteinases (MMPs). This protein participates in a wide variety of cellular functions including lymphocyte activation, recirculation and homing, hematopoiesis, and tumor metastasis. Transcripts for this gene undergo complex alternative splicing that results in many functionally distinct isoforms, however, the full length nature of some of these variants has not been determined. Alternative splicing is the basis for the structural and functional diversity of this protein, and may be related to tumor metastasis. [provided by RefSeq, Jul 2008] (NCBI Entrez Gene Database, 960)

Link: http://www.ncbi.nlm.nih.gov/gene/960
Set type: interacting protein
Association: protein-protein associations from low-throughput or high-throughput protein-protein interaction data
Measurement: association by data aggregation

Genes (495):
A2M, ABO, ACADVL, ACP2, ACTB, ACTG1, ACTN1, ACTN4, ACTR2, ACTR3, ADD1, ADGRE5, ADNP, AGR2, AHCY, AHNAK, AHSG, AKT1, ALDOA, ANK1, ANXA1, ANXA11, ANXA2, ANXA3, ANXA5,
ANXA6, AP1B1, AP2A2, AP2B1, AP3D1, AP3S1, APH1B, APMAP, ARF1, ARF4, ARF5, ARHGEF1, ARHGEF10L, ARHGEF12, ARHGEF7, ASAH1, ATF2, ATP1A1, ATP1B3, ATP2A2, ATP2A3, ATP5F1B, ATP5PO, ATP6AP1, BAG1,
BASP1, BCAP31, BPNT1, BSG, BTD, BTN2A1, CALM1, CALR, CALU, CAMK2A, CAMK2G, CAND1, CANX, CAP1, CAPZA1, CAPZB, CAV1, CCT2, CCT3, CCT4, CCT5, CD109, CD276, CD36, CD4,
CD46, CD55, CD59, CD63, CD74, CD81, CD9, CDC42, CDC42BPB, CDCP1, CDK1, CFL1, CHMP4B, CLDN3, CLIC1, CLN5, CLPTM1, CLTA, CLTC, CLU, CNN2, COBLL1, COL14A1, COL1A1, COL1A2,
COL5A1, COLGALT1, COPB1, COPZ1, CPM, CPNE1, CRTAP, CS, CSE1L, CSK, CSPG4, CST4, CSTA, CTNNA1, CTNNB1, CTNND1, CTSD, CTTN, CYC1, CYCS, DAG1, DDOST, DDX39B, DES, DLD,
DMP1, DNASE2, DNM2, DPP7, DPP8, DSG1, DSG2, DSTN, DTYMK, DYNC1LI1, ECE1, EEF1D, EEF2, EGFR, EHD1, EIF3M, EIF5A, ELAVL1, EMC1, EML4, ENG, ENO1, EP300, EPB41, EPB41L1,
EPB41L2, EPB41L3, EPCAM, ERBB2, ERBB4, ERO1A, ERP29, EYS, EZR, FBN1, FCHO2, FEN1, FGF2, FH, FKBP10, FKBP9, FLNA, FLNB, FLNC, FLOT2, FMNL1, FN1, FOLR1, FSCN1, FUBP1,
FYN, G3BP1, GAA, GANAB, GAPDH, GARS1, GBA1, GET3, GET4, GLMP, GLS, GLUD2, GNAI2, GNB2, GNS, GPA33, GRPEL1, GSTP1, GUSB, HADHA, HADHB, HBA2, HBEGF, HEXA, HGF,
HK1, HLA-A, HLA-B, HMMR, HNRNPH1, HSP90AA1, HSP90AB1, HSP90B1, HSPA13, HSPB1, HSPD1, HSPE1, HSPH1, HYOU1, ICAM2, IFIT5, IGF2BP2, IGF2R, IGFBP3, ILF3, IMMT, IPO7, IQGAP1, IQGAP2, ITGA2,
ITGA3, ITGA4, ITGA5, ITGA6, ITGAV, ITGB1, ITGB4, ITGB5, IWS1, JCHAIN, KIF5B, KPNB1, KRAS, KRT18, KRT7, KRT8, L1CAM, LAMA5, LAMC1, LAMP1, LAMP2, LCK, LDHA, LDHB, LGALS3,
LGALS3BP, LNPEP, LPCAT2, LRRC57, LRRFIP1, M6PR, MADCAM1, MAGED2, MAN2B1, MAP4, MAPRE1, MARCKS, MARCKSL1, MCAM, MDH2, MET, MIF, MMP1, MMP14, MMP15, MMP16, MMP17, MMP24, MMP25, MMP7,
MMP9, MOGS, MPZL1, MSN, MUC13, MX1, MYDGF, MYH14, MYH9, MYL12A, MYL6, MYL6B, MYO1A, MYO1D, NAA15, NACA, NCEH1, NCSTN, NEDD8, NF2, NME2P1, NOMO1, NPC1, NPM1, NUP210,
OAT, P3H1, P4HA1, P4HB, P4HTM, PCBP1, PCNA, PCYOX1, PDCD10, PDIA3, PDIA4, PDIA6, PFN1, PGAM1, PGK1, PHACTR4, PHB1, PHB2, PIGR, PIGS, PIGT, PIP, PITPNB, PKM, PKN1,
PLA2G15, PLCB3, PLEC, PLOD1, PLOD2, PLOD3, PLXNB2, PODXL2, POFUT4, PPFIA3, PPIA, PPIB, PPIF, PPT1, PRDX3, PRDX5, PRKACA, PRKCA, PRKCZ, PRKDC, PROCR, PRRC1, PSAP, PSEN1, PSEN2,
PSENEN, PSMD2, PTGES2, PTGFRN, PTPN1, PTPRC, PTTG1IP, RAB10, RAB11A, RAB12, RAB14, RAB15, RAB1A, RAB21, RAB2A, RAB2B, RAB5B, RAB5C, RAB6A, RAB7A, RAB8A, RABL6, RAC1, RAC2, RACK1,
RALB, RANGAP1, RDX, RHOB, RHOC, RHOG, RPN1, RPRD1B, RRAS, RSU1, RTN4, S100A10, S100A11, S100A2, SAMHD1, SARNP, SCARB1, SCARB2, SCYL3, SDCBP, SEL1L, SELE, SEPTIN11, SEPTIN2, SEPTIN7,
SEPTIN9, SERPINA1, SERPINH1, SETD3, SFN, SFXN1, SGSH, SHMT2, SIAE, SLC1A5, SLC25A11, SLC25A12, SLC25A13, SLC2A1, SLC2A14, SLC2A3, SLC3A2, SLC7A1, SLC7A11, SLK, SNX2, SPN, SPP1, SPTAN1, SPTBN1,
SQOR, SRC, SRGN, SRP14, SRP54, SRP68, SRP72, SSR1, SSRP1, STAT3, STIP1, STOM, STT3A, STT3B, STX3, SUMF1, SUN2, SYNGR2, TACSTD2, TAGLN2, TCP1, TFRC, TGFBR1, TGFBR2, TIAM1,
TIMM9, TMED10, TMX1, TMX3, TOMM34, TOMM70, TPBG, TPD52, TPI1, TPM1, TPM3, TPM4, TPP1, TRAF6, TRAPPC3, TREML2, TRIM28, TSPEAR, TUBB, TUBB4A, TXNDC15, TXNDC5, UBC, UBQLN2, UQCRC1,
UQCRC2, VAPA, VAV2, VCAN, VDAC1, VDAC2, VDAC3, VHL, VIM, VPS37C, VPS4B, VSNL1, VTN, WASHC2C, WASHC3, WASHC4, WASL, YWHAB, YWHAG, YWHAZ
